Gene set: TG(20:4(8Z,11Z,14Z,17Z)/20:5(5Z,8Z,11Z,14Z,17Z)/22:5(7Z,10Z,13Z,16Z,19Z))
Species: Homo sapiens
Database: Harmonizome dataset HMDB Metabolites of Enzymes
Link: http://www.hmdb.ca/metabolites/HMDB55668
Set type: metabolite
Association: protein-metabolite associations by manual literature curation
Measurement: association by literature curation

Genes (34):
LIPF PNLIP APOC3 PLB1 APOA4 CPT1A PNLIPRP2 APOA5 PNPLA4 APOE CEL LIPE DGAT1 MOGAT2 CETP CPT2 PNLIPRP1 P4HB LIPA LIPG PNPLA3 LPL LIPC MTTP CD36
MGLL MOGAT1 CPT1B APOB DGAT2 SLC27A1 MOGAT3 APOA1 CES1
